Transcription factor: ZNF709 (zinc finger protein 709)
Species: Homo sapiens
Database: ChEA3 tissue library, upper GI
Content: genes co-expressed with the factor in samples of this tissue

Co-expressed genes (300):
FEZF1, CNOT7P2, MTCYBP4, SCRT2, RP1-152L7.8, NPM1P18, SUCLA2P1, RP4-673D20.6, NTS, RP11-571F15.2, RP11-356O24.1, TCN2, RPL12P30, ANP32BP3, PHAX, EVC2, TRBC2, TXNL4B, MANBA, NIPAL4, RP5-1022E24.6, DEK, ZNF675, TXNDC2, GTSF1,
RPL12P37, SUZ12, ZNF8-ERVK3-1, MDH1B, OPRM1, FAHD2A, CENPW, KLHDC1, DMRT1, HRG, PHOSPHO2, AC006461.2, VAMP4, ZNF496, CCDC74B, PPIP5K2, PLPPR3, CDKN3, USP12, PTTG1, RPH3A, ZNF271P, C14orf119, PXMP2, RTKN2,
ELOBP1, USH2A, RP5-882O7.1, IRAK1BP1, CTB-134H23.3, ARPP21, PTS, MAT2B, DLGAP3, RP11-58A11.2, BMS1P15, ENOX2, RP4-665N4.4, ZNF524, COA3, TCTN3, RMI2, PPIL6, NECAB1, PRDM14, OTUD3, LRRC40, NME9, PKNOX2, AGGF1P8,
CLCN3, WNT11, YAE1, RAB13, ELMOD1, HMGN5, MSC, RBAK, ZNF813, ANXA13, BMPR1A, FNDC4, DFFB, AGAP2, RP11-47F1.1, PHEX, RP11-6C10.1, BCL2L12, NUB1, RPS27P27, TAS2R10, RPS18P1, UBE2B, RP11-70F11.2, TRUB2,
TBCAP2, PARP11, RP1-99E18.2, HMGB2, CCDC8, RP4-640E24.1, PPP3CA, PTMAP2, AC006445.6, PLEKHA1, PAK1IP1, FAAH2, TRIM62, RP11-256K7.1, PGF, SMARCA4, FERRY3, TMEM60, AFG3L1P, RP11-134E15.2, AC093698.1, VASH2, LMOD2, RWDD1, LSM5,
GLIS3, UBL5, ZNF581, PEX12, TIPIN, RP3-399J4.2, SOCS1, HLA-F, PAH, COX6B1P4, RP4-539M6.19, PARK7, ANXA7, RCAN2, RP11-220I1.4, SVBP, RP11-128B16.5, RSRC1, MIS18A, PODNL1, TMOD1, HJURP, PIGN, OR7E162P, HNRNPA1P55,
PDGFC, TBC1D5, CYB561D2, UBA52P8, KCNK6, CYP2B6, FAM149B1, HACD1, CTSLP2, RPL30P4, ZCCHC3, CAMKMT, GIPC2, TRIM23, PPP1R3D, RBMX2, NREP, DDIT3, GABRA3, PSRC1, DUSP10, SEPHS1, SBK1, CDK1, COA6,
SSX7, DTL, RP4-706A16.3, RP11-927P21.5, SLC38A9, RAD51AP1, AL132640.1, CISD2, OR7A17, AC079250.1, RPL7P50, BRMS1L, ZNF780A, AC104634.3, PPIL1, AC136612.1, RP11-731J8.1, PEX16, NALF1, TWIST1, TCEANC2, RP11-152F13.10, AKAP12, TFB1M, SMARCA2,
CENPF, UBE2J2, RP11-255H23.2, CSMD3, ANKLE1, XKR6, CTD-2158P22.4, HSPE1P27, CCDC88A, AC005776.1, ATP8A2P1, NDUFA5, RP11-478C6.6, TMOD2, FGFBP3, WNT7A, PTGFR, ATE1, SERTAD1, GRIN2B, DOK1, UBB, ZC4H2, SAXO6, PEBP1,
AKAP6, EXOSC4, UNC5D, EIF3EP2, PRPF4, ELOVL3, TTC12, PRLHR, HIGD2A, KIF28P, TBCB, TEAD2, SIPA1L1, CTD-3105H18.18, PSIP1, CKS2, ESCO2, EDNRA, MTND5P10, SLC25A26, MEA1, DTX4, CUX2, PJA2, PHF24,
IL1RAPL1, CUTC, BTBD8, RP11-570L14.1, DCAF4L2, GFRA2, ZNF492, SAMD12, RPL30P12, DRAM2, ZPBP, ZNF678, MT-ATP8, RP11-393I2.2, SRCIN1, EFCAB12, MMACHC, ING4, TOP2A, CIMIP2A, COQ2, LRRTM2, TPTE, TUBB6, RP4-581O6.1,
GPX6, SUMO2, CCDC60, COX7A2, JPT1, RP11-511H9.3, RAD21L1, FNTA, OR7E47P, H3P44, MCOLN2, SLC35G5, ZFAND2A, FMR1, PRDX2, LRRC46, MTND2P8, ARID4B, PATE2, SMUG1, AC091654.7, MNAT1, GAS2L2, NEXN, ANKRD18DP
